microRNA: hsa-let-7g-5p (part 1 of 3)
Species: Homo sapiens
Database: DIANA-TarBase v9

Targets supported by CLASH, HITS-CLIP, PAR-CLIP, qCLASH (2):
RANBP2, DUSP5

Targets supported by CLASH, HITS-CLIP, qCLASH (1):
UBE3C

Targets supported by Chimeric fragments (27):
C1D, C1QBP, CENPA, DPM2, H2AC21, HOXD10, ID2, MED8, PALB2, PSMB3, REST, RPS27, RTL6, SAT1, SLC37A3, SMAD1, SRP9, TIMM21, TUBA1C, TXN, UAP1, UBE2T, ZC3H11A, ZDHHC7, ZNF569,
ZNF620, ZNF799

Targets supported by Chimeric fragments, HITS-CLIP (41):
VANGL1 BCL2 USP36 RGS16 KBTBD8 LIN54 EIF3D RRAGA TSPAN13 PTGR3 TRIR RSAD1 NKRF C5orf24 GNAI1 GNA12 TNPO3 PIM1 SLC22A17 NCOA2 UBE2B PDIA3 NAPG CCPG1 ASPNAT
MSH2 RPS6KA3 MATR3 ZUP1 AMOT NCR3LG1 NEFL EIF3F TTL KCNJ2 DENND6A RRS1 CHD6 PTTG1IP CRLF3 UQCRH

Targets supported by Chimeric fragments, HITS-CLIP, Luciferase Reporter Assay, PAR-CLIP, qCLASH (1):
- IGF2BP1 (insulin like growth factor 2 mRNA binding protein 1)

Targets supported by Chimeric fragments, HITS-CLIP, PAR-CLIP (157):
SURF4, QRICH1, CBX5, ACSL4, NOTCH2, MAP3K9, SPRYD4, POLR2B, CTPS1, PGM3, FHL2, ZNF644, TMOD2, LIMS1, HIC2, TXNDC11, CDT1, CHML, TMEM243, LAMC1, LMBR1L, LGALS3BP, C5orf22, ZNF142, PRKAA2,
ATP6V1C1, SSX2IP, FLAD1, MEX3C, LRIG2, CDK2, FOXC1, PPP2CA, SPIN4, SESN2, PHC3, ZNF460, FEM1C, TMEM167B, ASXL2, SSRP1, DDX24, SMG8, SOCS4, GPR63, ATXN1, TP53INP2, CHD7, GRPEL2, RAP2C,
NMT1, NDC1, FOXK2, SKI, UBE2O, MRPL22, KLHL15, GOLGA4, PGRMC1, EPHA4, PDE12, CAND1, ZNF566, RORA, GOLGB1, SPEN, NDUFB4, RFX1, NAA50, LRRC8B, SOX4, COX14, KLHL42, RBM12B, UBE2W,
NAA30, ZNF703, EXOSC10, BSG, NME6, ELL, NUP62, PAG1, IPO9, FAM171B, SOAT1, ARL6IP1, MMS22L, SETD5, FAM220A, FASTKD5, PEG10, DMWD, MARCHF9, SERPINB9, NRF1, MASTL, CNOT11, ZNF526, TASOR2,
AKAP10, EIF4H, GMNN, AURKB, ZNF292, RNMT, ODC1, GALNT2, RFX7, CSNK1E, ZNF641, NAP1L1, EEF2K, ZNF629, ASXL1, B4GALT6, CEP350, SACK1G, APEX1, NCOA7, MLLT10, SON, CNIH1, ACLY, RBSN,
ZNF639, TSR1, ARCN1, MARCKS, SOCS7, CMTM8, SLC29A1, PMAIP1, ANKLE2, ZNF256, MAL2, TOB1, POGZ, LYSMD3, HNRNPF, HCFC2, PPP6R3, LRIG3, MAPKAP1, MIER3, RAP2A, ANKHD1-EIF4EBP3, HSDL1, LRRC58, STK24,
CHERP, STX16, ZNF567, ZC3HAV1, PRDM1, BCL2L11, PLAG1

Targets supported by Chimeric fragments, HITS-CLIP, PAR-CLIP, qCLASH (49):
- HIPK2 (homeodomain interacting protein kinase 2)
- MED13L (mediator complex subunit 13L)
- ELMOD2 (ELMO domain containing 2)
- USP24 (ubiquitin specific peptidase 24)
- HECTD1 (HECT domain E3 ubiquitin protein ligase 1)
- GXYLT1 (glucoside xylosyltransferase 1)
- ANP32E (acidic nuclear phosphoprotein 32 family member E)
- SMC1A (structural maintenance of chromosomes 1A)
- GNG5 (G protein subunit gamma 5)
- NR6A1 (nuclear receptor subfamily 6 group A member 1)
- RAB21 (RAB21, member RAS oncogene family)
- BTG2 (BTG anti-proliferation factor 2)
- RDH10 (retinol dehydrogenase 10)
- BAZ1A (bromodomain adjacent to zinc finger domain 1A)
- PFN1 (profilin 1)
- LDLR (low density lipoprotein receptor)
- ZNF8 (zinc finger protein 8)
- PRPF38B (pre-mRNA processing factor 38B)
- PURA (purine rich element binding protein A)
- YOD1 (YOD1 deubiquitinase)
- ERO1A (endoplasmic reticulum oxidoreductase 1 alpha)
- SRRM2 (serine/arginine repetitive matrix 2)
- NOL4L (nucleolar protein 4 like)
- E2F5 (E2F transcription factor 5)
- ATXN7L3B (ataxin 7 like 3B)
- SMARCC1 (SWI/SNF related BAF chromatin remodeling complex subunit C1)
- ARID3B (AT-rich interaction domain 3B)
- SRSF8 (serine and arginine rich splicing factor 8)
- TMEM135 (transmembrane protein 135)
- HOMER1 (homer scaffold protein 1)
- CLPTM1 (CLPTM1 regulator of GABA type A receptor forward trafficking)
- ATP2A2 (ATPase sarcoplasmic/endoplasmic reticulum Ca2+ transporting 2)
- ZFP36 (ZFP36 zinc finger CCCH-type)
- RNASEH2B (ribonuclease H2 subunit B)
- DYRK2 (dual specificity tyrosine phosphorylation regulated kinase 2)
- RHOB (ras homolog family member B)
- RIMOC1 (RAB7A interacting MON1-CCZ1 complex subunit 1)
- MDM2 (MDM2 proto-oncogene)
- BPTF (bromodomain PHD finger transcription factor)
- MT-CO1 (mitochondrially encoded cytochrome c oxidase I)
- GOLT1B (golgi transport 1B)
- PEX11B (peroxisomal biogenesis factor 11 beta)
- SMARCD1 (SWI/SNF related BAF chromatin remodeling complex subunit D1)
- EIF4G2 (eukaryotic translation initiation factor 4 gamma 2)
- PRPF8 (pre-mRNA processing factor 8)
- MT-ATP6 (mitochondrially encoded ATP synthase 6)
- ASPM (assembly factor for spindle microtubules)
- IGF1R (insulin like growth factor 1 receptor)
- MAP3K21 (mitogen-activated protein kinase kinase kinase 21)

Targets supported by Chimeric fragments, HITS-CLIP, qCLASH (3):
BRF2 FBXL5 GATA6

Targets supported by Chimeric fragments, PAR-CLIP (21):
RAB5C, PARP1, ZMAT3, C10orf88, MTMR2, RNPS1, FZD8, ULK1, HOXB7, GPBP1L1, DNAJC11, CRK, SERTAD2, NELFCD, PCNA, RASL10B, ZEB1, ULK3, TNRC6A, CDKN1B, ZNF697

Targets supported by HITS-CLIP (4646):
ZNF276, ATG5, CCDC170, SLC1A3, SH2B3, NALCN, INTU, SMIM10L2B, ADAMTS4, ENSG00000285708, LZIC, TRAPPC11, RRAGB, AMER2, ZNF732, TMEM65, TP63, KIF20B, FITM1, ANKRD34A, TIAM2, OR6B3, COG8, TMOD1, PUS7,
LRRC3B, TUFT1, GPR156, PCOLCE, PTGIR, CACNA2D3, CPED1, STX16-NPEPL1, CPM, XIRP2, ENSG00000124593, HDHD3, RASGEF1C, GPKOW, HARS1, UTP14C, LENG1, ATIC, MED26, CHAD, VGLL4, IL22RA1, TMEM263, FOXN3, P2RY12,
ARPC1A, GREM2, ENSG00000279983, MPDZ, SPATS2, NCAPG2, LRP4, CCDC141, MYCL, KDM5D, ROBO4, FBXO10, NCKAP5, SCN2A, PMEPA1, HNRNPDL, SLC35G2, ERLEC1, REEP2, SEC23IP, BARX2, GORAB, VIPR1, PPP2R3A, MUL1,
FGF11, MOXD1, SSTR2, ADORA1, ANKRD2, LMTK1, GPR4, DISP2, IL10RB, CTDNEP1, DTNB, COL16A1, CHN1, SLC41A3, TLR3, SPARC, RAMP1, TIMM23B-AGAP6, NEDD9, AGR2, S100A10, MIA2, DIO2, RPS10, SMIM17,
PCF11, LGALS12, BRINP1, TOE1, TFAP2C, SLC34A2, BCHE, CLSTN2, IFT54, ABHD10, ZNF326, PRDM15, MTMR10, RPS20, SYN3, CACNG8, SPHKAP, LYPD6, FMOD, SUPT3H, KDM7A, ANGPTL4, CRP, ENSG00000284431, FAM32A,
ENSG00000263020, ZBTB35, ZNF66, TBCB, FH, DEPDC1B, ZNF804A, ENSG00000269242, HID1, LDB2, RNF14, RTKN2, CABS1, DAPK2, ZNF841, CACNA1B, RNF182, ZNF230, SHISA4, C6orf47, TMCC2, ENSG00000285542, CEP68, TMEM108, MRPS33,
MRAS, HENMT1, ATP8A1, ALG8, SASH1, COMMD9, SCN1A, TSNAX-DISC1, BCAS3, NREP, GPR173, CYB5A, MINDY1, SLIT2, TRAPPC3, IFT140, FUT1, SPDL1, ENSG00000288674, DOCK3, DEGS1, RGS5, SIAE, DAAM2, DNM3,
PRDM10, RAI14, SRSF3, TOX3, SPRY2, CCDC50, JAKMIP1, MAGEE1, CNTN4, EVI5, SETD6, NGEF, ENSG00000256646, NTRK2, FANCF, THEM4, ADAMTS19, TNFSF15, LIMA1, CD86, ENSG00000262526, IGSF21, KCNJ10, NLGN4Y, RFTN2,
MORF4L2, MAPK8IP2, EDARADD, PPT2-EGFL8, C2CD2L, PCDHGC3, GPR37L1, SLITRK3, RNF168, TTC23, CACNB2, ENSG00000262730, RAP1GAP, EEF1AKMT2, SHISA7, ARTN, RUFY1, PTGES3, ZNF71, GDE1, ELOVL4, MAGI2, RANBP17, GFRA2, RBMS1,
OPALIN, MATK, TLCD4, BORCS8-MEF2B, MSS51, PHF6, ZNF784, ATP2B3, DZIP1, TMEM278, TAX1BP1, ART3, AC079447.1, SPECC1L, SHROOM2, DLC1, DNAJC2, CFAP410, COL1A1, CASKIN1, NAGK, SH2D3C, ENPP2, FMN2, FAHD1,
KRT8, SH3TC2, SLC38A5, PCDHGB4, ARHGEF39, ESRRG, ENSG00000288591, SOX21, NIFK, HDAC4, GPATCH11, ATXN3, MRPL50, CERS4, SLC12A4, IGFBP4, LHFPL3, KLHL7, PARP4, PRXL2A, CIAO1, CTSD, ZNF652, ZNF562, BEX4,
JTB, TADA1, TANGO6, C6orf141, TFR2, ENSG00000273025, GBA2, TIGD6, ACVRL1, ENSG00000261915, TLCD5, MYLK, HTR1E, KCNA3, AP2S1, SLC25A36, MMRN1, TNFRSF11B, SYT2, BCAS2, COPS7A, DIS3L, TMCC3, MYO6, ITIH3,
KCNQ3, CYRIA, NRXN1, SETD3, PNRC2, FABP3, ADGRB3, RHBDL1, ADGRG6, PSMC4, LZTS1, ZFYVE16, SLC39A13, NXT2, GARNL3, BTBD3, FHL1, SLC9A8, LOC128071547, ENSG00000255663, H2BC18, CARNS1, RNASET2, RPS6KC1, INS-IGF2,
IFNB1, CASP7, PAFAH2, INHBB, DNAI7, RAB4B, PRELP, SLC5A11, DPP10, PHB2, FGF1, EHD3, SLC4A4, FER1L6, RWDD4, PEG3, ANAPC4, MATCAP2, CCDC66, AZIN2, GSTM3, SERTAD3, FGR, FASTKD1, CITED4,
ZNF500, MAP3K8, ENSG00000285404, UST, DGKA, CASKIN2, PPFIA3, FAXC, RCAN2, DGKG, FBXL13, PCDHGA4, SLC36A1, PAFAH1B3, CCZ1, PLEKHA5, UBP1, GRIN1, LMOD2, TRIB2, EIF4E3, ZNF426, RNF144B, ENSG00000289653, PFKP,
RASGEF1A, ZRANB2, CACNG4, ZDHHC2, BACE1, CXCL2, PARG, ITM2A, ISM1, DHX16, PDE6D, CFAP298, LRRK2, TUBB2A, RECQL5, CNR1, POLR1G, KCNS1, BEND7, CSGALNACT1, CDH5, ENSG00000284946, KCNA4, PARP8, MARK1,
DCAF4, GPX8, HSPA14, SAMD8, AGT, ALOX5, RAPGEF4, RTF2, RBX1, KCNC3, TM2D2, GTF2H3, ENSG00000285253, TSPAN2, WHAMM, CALM3, BEST3, NR2C1, MYORG, POLR3C, MARCHF1, BNIP3L, KNDC1, ZNF681, SUFU,
ZNF572, CAMLG, ATP1A2, VTI1A, CAMK4, IQGAP2, GABRA5, SLFN5, PCDHGB6, CYP4V2, MYT1L, ZDHHC6, CACNA1A, ADGRV1, KIF21B, ATOX1, USP51, ARHGAP26, GAS2L1, TUBGCP2, RPL27, H3C6, SFRP1, MRE11, EPHA10,
CAMSAP3, MAGED2, RALA, TTI1, CREM, MVP, SMN1, LYSET, PRICKLE4, SLC24A3, ZNF35, TBX15, PLXNB1, GRIN2A, IGFBP7, HCN1, SMARCD2, GALNT17, FAIM2, JPH4, NFXL1, RAP2B, P3H3, PLA2R1, ACTG2,
TMX2-CTNND1, SLITRK2, PLCE1, IRAK2, NUP85, ASS1, WDTC1, BBLN, DNAJC5, EIF3K, DHX57, GPR37, GUCY1B1, PCYOX1L, WNK3, CROT, TRUB1, GLDC, METTL6, OPHN1, SIDT2, ENSG00000283321, SMC6, TM6SF1, ENSG00000289027,
RAB6C, ENSG00000100101, DNAJA3, UBE2A, TXNDC9, NFIX, APAF1, SFT2D3, RRP15, SCOC, ZNF662, LTB4R2, SERPINA5, KCNA6, DPP6, CALR, ADAT2, TRIM54, TSPAN11, ADGRL3, MRPS5, TNR, MICU2, CFAP20, VPS45,
HAS2, C1orf210, COQ9, NALF1, PDHA1, ETNPPL, DARS2, KIF22, RNASEK, XRCC1, ENSG00000273049, ADAMTS8, CDKL3, PHLPP2, FKBP15, HMGB1, CC2D2A, GLT8D1, WDR44, ZGRF1, ITCH, SLC4A3, PGAM4, E2F1, APCDD1,
CSTPP1, ENSG00000284057, CADPS, TMEM26, PJA1, PTGS2, GPALPP1, GALNT16, TMED3, ENSG00000125695, CPNE4, BOC, ALDH5A1, TMTC1, TENM1, ZNF527, MN1, CTDP1, PCDHGB1, ARHGEF38, CCL7, SRRM4, MAST2, DNER, CYP26A1,
SLC35A4, SPHK1, DDR2, VSTM2A, RBFOX3, CCDC142, SLC8A2, IRX3, FOLH1, MLLT11, PDGFC, RIN1, FBXO40, IFT88, ACTN2, FAM221A, PRIM2, DDX51, SEMA4B, PREX2, ZKSCAN4, ST8SIA2, ZNF414, ATG3, TMUB2,
ISLR, MSH5-SAPCD1, RAB37, SLC39A3, PHACTR1, ENSG00000288640, ATXN7, HPCA, CACNG7, HDX, DPYSL4, ATP11C, NUP88, NASP, AACS, CPA3, ATG101, BOD1, SCARB2, SMARCB1, DAZAP2, STX1B, MOCOS, APOD, ME1,
SLC40A1, AUH, NDUFA9, TRAPPC2, DOK6, BCDIN3D, FBLIM1, MALL, RPL26L1, NEUROD6, EPHA5, C5orf34, PWWP3A, KLHDC1, EDNRA, KYNU, PHLDB1, ZPR1, SEPTIN11, PET117, RIC8B, MCOLN1, MARCHF5, TRIQK, ANKHD1,
GLI3, DEK, ACSS2, PDE1A, NOMO1, SLC39A1, FMO2, AP4E1, FMNL3, DENND10, ISCA2, DNAJC10, ABCG2, LRP1B, NEMF, KIF21A, PRPF4, GRIK4, ENSG00000284461, MIF, PKNOX2, GFRA1, DIXDC1, OGDHL, YME1L1,
COL15A1, NDFIP1, ARHGAP8, ENSG00000288721, ARF3, NCK1, POLG2, NOL8, CASP5, KIAA0586, ZNF521, TPGS1, CENPT, UPF3A, PFDN4, LINGO2, C8orf82, FRMD5, CHCHD3, CTXN1, ENSG00000286165, KIRREL3, PLXNB3, GPR107, PPHLN1,
USP48, UBAC1, OSBPL6, ZNF468, ARK2C, CD200, CWC27, LRFN1, RIN2, PTK6, STAT5B, MTIF2, TADA2B, N4BP2, TRAF1, KLHL1, GPATCH2L, MID2, ENSG00000258539, HIF1A, ENSG00000272772, SLITRK1, CCZ1B, SMPD2, GLDN,
NDUFA6, SPTB, RRBP1, STAMBPL1, RASL11A, NDST3, PRRC2B, MASP1, SMYD4, MAPK7, DLX1, ADGRB2, PTCHD4, GUCY1A2, TNIP1, WLS, PARD6A, TRAPPC2L, PCDH19, ZFP2, RBM5, ENSG00000272897, ENSG00000275163, RITA1, ZNF511,
STOML2, IKZF4, COG5, TLR4, PCDHGA12, NHP2, REL, SYP, TMEM219, RNF135, POLR1A, TRAPPC12, MAMDC2, ENSG00000291239, FDX1, GALNT15, SCRN3, PPP4R2, SYNPO2L, STARD9, FCHO2, ZNF70, AKAP5, MRPL27, ZXDB,
DGKK, LIPT2, TRAPPC14, FILIP1, DSC1, TUBGCP5, ARMCX5, SST, ANK3, STAC, ENSG00000284952, TACR1, ALPP, HBB, PLRG1, ARL1, TMEM164, IRF2BPL, RFX3, CHST11, CDH6, POC1B, ENC1, ISCU, KCNIP1,
DFFB, SEMA4D, ZNF280D, EZH1, ADCY2, CWC22, GHR, SCML2, STK38, PIGV, MED9, CLMP, MIF4GD, CLSTN1, XKR7, VXN, COQ6, SLC13A3, CALCRL, ARMC10, MYL7, FSIP1, RUFY3, CREG1, TCP11L2,
NUMBL, SLC17A9, ARNT, KCTD16, RYR1, NRIP1, TUBB3, PROKR2, ARL3, EGLN1, TRPM4, NDUFB9, NDUFA13, TMEM9, ACY1, MRPS11, ZNF385B, HDGFL3, DCTN3, TUBE1, ENSG00000203546, CORO2B, ZFP37, ENSG00000285218, SIL1,
WASF3, TTC1, STYXL2, JDP2, TNC, EGR4, STX7, NANS, PACRG, NCAM1, LTN1, TRNT1, AXIN1, MSTO1, MTMR7, C3, FGL2, TRMT10C, SGTB, DNAL1, ENSG00000255439, ENSG00000249141, RPS15A, TMEM150C, MAD1L1,
ADGRG2, TMEM179B, DYNC1LI1, CXXC4, GC, CCDC180, PCDHGA8, TRIM8, ACKR3, ARHGEF17, NUDT12, CFAP418, ROGDI, CD48, TMEM144, LMBRD2, MYBPC3, PTPN23, MBTD1, APC2, KIF14, EXOSC6, FGF13, NTHL1, FXYD6-FXYD2,
MAP2K6, CPSF6, ZNF184, GFM1, NELFB, ENSG00000287856, AGGF1, TRAPPC13, BAG4, SLC27A6, B3GALT9, CRIP2, DNAJC17, ERMARD, NEIL3, DUSP19, LRPAP1, EXD2, MMUT, SUZ12, ZHX1-C8orf76, PDCD7, STXBP3, ZNF335, SNX16,
ABCC9, ACD, LAS1L, LOXHD1, MAMLD1, SYT11, COBL, SKP1, TERF2IP, SLC71A2, FIBIN, FYN, SEPT5-GP1BB, TSHZ2, LRRC34, ZNF30, DYNC1I1, SEMA3E, BMERB1, CCDC59, UNC5D, PSMA6, ENSG00000269547, INF2, FRMD4A,
CNKSR2, PLEKHM3, RLIM, PTPRO, JAM2, CHSY3, CUL4A, CAB39L, APMAP, ADIRF, PRR13, GPR85, COMMD7, ATG4B, ENSG00000288725, JADE1, SLC16A8, TMEM132D, CFTR, ABCG1, FAM229B, PDF, POMT1, ZDHHC16, LYPLA2,
TADA2A, CYP2U1, ZFYVE28, COASY, SLC7A10, ADCY9, TTC21B, TMEM198, FAM204A, ANKRD18B, ME2, NDUFA10, PCDHGA6, RAPH1, ZNF398, ERMN, TELO2, NOTCH2NLC, TPTEP2-CSNK1E, LRRTM3, CEP128, TIMM8B, RPRD1A, UQCC1, SMARCD3,
ENSG00000288550, AURKAIP1, PRPF19, GRIA1, ENSG00000254553, BCS1L, PKD2, INVS, GRM7, HADH, HMGCLL1, CHRM3, TLCD3B, UBA7, ENSG00000288053, ZNF180, FLRT3, GNA14, RDH11, IBA57, HOXC11, ZNF664, SLCO1A2, RNF125, EFL1,
PPFIBP1, CUL5, RPAP3, ZNF385D, MCF2L, EPB41L2, NAA35, PDE3A, PPIL4, COQ8A, HS3ST5, METTL3, DMAC2, ALG13, SFXN3, TFCP2L1, ZNF26, ARFIP2, ANXA6, LLGL1, DSTN, PODN, GUF1, PPP2R3B, SFXN2,
FMR1, ELOVL7, UNC13A, ZNF234, SLC35B4, TPPP3, DNAJB2, PAQR5, MME, ALDH2, C11orf87, NEK6, SEMA5B, ZNF57, ANAPC16, BAIAP2, PTGR2, TYROBP, NUFIP1, WDR72, MAGI3, RSPRY1, CAT, ZNF860, JAGN1,
KIF1A, DACT1, C5AR2, TP53BP2, CAMSAP2, ENSG00000264324, ANAPC10, CCDC184, NOL6, UTS2R, SLC17A4, SRSF7, PRIM1, CIRSR, KCNQ5, CDCA7L, TNS4, KIAA1755, COL1A2, TIGD7, IL11RA, UBL3, TCAIM, HECW2, XRCC6,
SSTR3, CDC37L1, TLE3, COX18, CDH18, PEX2, RAB3GAP1, AC005726.1, KEAP1, MCTS1, ZNF563, TGFB1I1, PLCB4, CDK14, SDHAF4, ASPN, NAGPA, PRDM5, BRD1, SLC2A6, CTNNBIP1, TESPA1, LYRM4, KCNT1, CACNG2,
GATD1, PRMT3, PLD5, ENSG00000258653, TRIM65, KLHL27, NADK, C6orf120, FBLL1, FBXW8, DHX35, PLEKHH1, PTGIS, BSN, COG6, DNAJA1, USP8, C2orf68, SHISA6, NNAT, NEURL1B, PTP4A1, METTL1, NDUFAF7, FKBPL,
APOL1, DTX3, PSEN2, GUCD1, SMARCA2, GPR26, LAMA1, TICAM1, RP2, LMTK3, CYB5R5, HHIP, EFCAB13, STEAP3, YPEL2, SLC17A5, ZNF354A, PIERCE2, AHRR, RALB, CLEC14A, ARMC9, ENSG00000285245, PDK4, NPY,
FGF9, ITGA6, EXTL1, DPY19L3, TRPV2, ARF6, TAF5, YTHDC2, FRRS1L, DKK3, PKDCC, SOX6, KIF5B, MED20, APLF, GREM1, IGSF6, AKNA, CABYR, CNTNAP4, GTF3C6, SSC5D, DNAJA4, ATP11B, NT5C1A,
ACAP3, SRFBP1, PNMA8A, EIF3C, CEP70, SIAH3, FNBP1L, MED17, ECI2, TMTC4, SNAPC3, TRAPPC8, OR10H2, SFT2D2, DNAH11, NDUFB5, PGM5, REV1, TOX, PCNT, XKR8, CDCA4, ARAP1, DRC3, FBXW4,
AIMP1, PANX2, QSOX2, FYB1, ST13, CTF1, MYRIP, POM121, ARHGEF10, HEPACAM, PPM1E, CAMKK2, CNDP1, INTS15, PNPT1, SPOCK2, HPS1, HJURP, ZNHIT1, GPNMB, DNAJC22, CHCHD6, PTDSS2, FAM149B1, MAML3,
SGSM2, LRRC4C, TSPOAP1, C8orf76, NECAP1, CDHR1, CSMD3, ABTB1, MRPL30, GPR137C, RGS7BP, ENSG00000288683, PDPK1, BUD23, WWOX, PCIF1, DNAJC3, ZNF593, F3, PGM2, LRTM2, DNAJC30, ZDHHC1, LOXL4, PDGFRB,
FILIP1L, ENSG00000289697, RRAGC, NECAB1, LOXL3, NCAPH, NUDT15, RAD18, SIPA1L2, SPON1, SLC16A14, JAKMIP2, CA10, CD99L2, PGAM2, KLHDC7B, ATP6V1H, ENSG00000285791, SERPINB1, CSPP1, WIPF3, KLHL26, STXBP6, ACBD6, SLC46A3,
CRYL1, C7orf25, GPS2, CNTNAP2, PDIA5, ACBD5, PARVG, SCRG1, PPP2R5A, DLK2, OSGEPL1, GLT1D1, RYR2, SLC1A7, EMB, GLCE, THBD, SLC22A9, SEZ6L, RANGAP1, TACC3, LAD1, PRUNE2, GRM3, NT5DC2,
ENSG00000285868, LYPD5, PTPRN, RADX, TMEFF2, ERBB4, ADARB2, AKAP6, FKBP14, HSDL2, CCNYL1, ENDOD1, FRRS1, MAN1C1, SYTL1, PSMA2, HSPA4L, BCAN, AP1G2, PCDHAC2, ATP6AP2, HPS5, KLHL2, PAIP2, USP28,
ADHFE1, ME3, TBC1D30, LCMT2, THSD8, ZNF133, HAP1, GLRA2, MBOAT2, PLPPR4, RAD51D, CHD1L, RAPGEFL1, TM2D3, SEPTIN5, LRRFIP2, MRPL47, TMEM208, TTF1, ENSG00000258728, EFNB3, RAVER2, PLK4, HYAL2, ACOT13,
POMGNT1, ELMO3, WDR89, XRCC2, GPR87, USP40, IFT22, IL1RAPL2, C1GALT1C1, SYCP2, CTNNA3, CORO1B, MAPK10, FAM111A, CPTP, HFM1, ENSG00000271741, CHST2, TMX2, RAB9B, GSTCD, IFT80, COMP, ARL2-SNX15, GPM6B,
AFF2, ALKBH5, ENSG00000268083, TRMT61A, RAC3, CORO7, COX7B, DPY19L4, SEC11C, SIRAL2, SLC4A8, BAIAP3, ATM, SYT13, RIMBP3C, ENSG00000262304, BRIP1, ENSG00000289685, TYK2, GRIN2B, MGAT4C, PPP1R3B, EML5, GABRB2, AS3MT,
EMILIN2, IARS2, TYMS, CIMIP5, NARF, GFAP, TXNL1, ABCC8, EEF1E1-BLOC1S5, PRR7, AEBP1, EFEMP1, PRKCE, IGSF11, ADRA1B, KCNAB3, SNX29, KRT5, ENTREP2, PRMT8, VAV3, TRPC5, RCL1, ZBTB9, MAT2B,
DCTN6, TIE1, EXOC6, PLBD1, USP16, THUMPD3, PSMC3, KSR2, CRY1, RIT1, NCDN, TP53RK, PCDHA9, CALN1, NIPA2, ENSG00000264813, LOC128125816, FLT1, HOXC10, SHC4, ARAP2, ARL6IP6, MAML2, KLF15, CELF6,
HNRNPLL, NOTCH2NLB, ZNF611, ZCCHC17, ENSG00000250349, PXDC1, G6PC2, VSTM2L, SIX1, FSTL4, MAL, GPR157, PGD, CX3CL1, METTL18, IL27RA, INTS14, RAMACL, UHRF1, BORCS5, PEX14, PDCD2L, PDCD6-AHRR, PWWP3B, TMEM59L,
CCDC136, KCNK17, SARS2, TOP3A, TMEM69, RBP4, POC5, VWA5B2, ATG12, PDZD2, CHL1, SHC3, AP4B1, OTULINL, OPRK1, NRXN2, SNRNP70, TBC1D7, STOM, PTPA, PYGB, S100A8, DDX60, PABIR2, ABCC5,
ENSG00000259522, SYNJ2BP-COX16, TECPR1, PTX3, HSPBP1, ABCA10, CA2, CA11, BCL6, SPICE1, KCNT2, PRC1, SLFN13, CKMT2, DYNC2I1, CAMK2D, HPCAL4, TMEM220, BST2, PCDH11X, PTDSS1, TMEM268, WDR3, CYP4F22, CREG2,
PIK3R3, ZNF696, MORF4L1, TNK2, NCEH1, CABIN1, CD36, FAT3, PTCD2, ENSG00000268193, ACSL6, SLC7A8, PNOC, MBLAC2, ARHGAP18, ENSG00000268361, ENSG00000258465, PDE8B, AC132217.2, LHX6, ZFP3, CHLSN, RANBP9, ZNF418, HEATR5B,
ECI1, PSMD12, NPY5R, PAXIP1, KAT14, SAMD4A, HOXB9, NOLC1, KL, TPK1, RTBDN, VGF, TUBGCP3, LRRC32, ZNF740, VSIG10L, SUSD6, RNF150, OLIG1, NONO, TRMT10B, EPHA3, ARRB1, ELMOD1, DNMT3A,
CHORDC1, ARHGAP10, EIF2B4, TECTB, ITPK1, DERPC, GPR83, CCDC120, NDRG2, BANF1, ACADVL, RHBDF1, CDYL, TTYH1, PTGR1, MAB21L1, TRIM9, KCNJ9, MAB21L3, ENSG00000280893, HMOX1, SLC39A4, CD82, ENSG00000260836, SHPRH,
A2M, ENSG00000260537, ANKRD39, CELF3, WDR45, HOOK1, ENSG00000267303, PRPF6, TSPAN7, ACADS, CBLN1, TRIM56, TLR8, STUM, STX17, IMPA1, ZBTB46, NAA80, GRM5, GPR158, QTMAN, RAD17, TENM3, NPIPB15, PRLR,
DCLRE1B, UBE2F-SCLY, CHMP2A, PLCL1, ZNF607, RPS29, ADGRF5, SAV1, LRRTM2, AUP1, CCSAP, MERTK, UXS1, RWDD2A, TMBIM4, PIGH, SPAG1, OSBPL1A, ARFRP1, SV2B, CSTF1, PPP4R4, ASXL3, HEG1, PPP2CB,
MSRA, ANO4, MCAT, ATP1B2, HECW1, ELP4, ZXDA, CCDC169-SOHLH2, PKP2, PABPC4L, PLS3, SLC60A1, DNAJC21, ARHGEF15, GPN2, ENSG00000285082, SNPH, CSTF3, GMPR, SLITRK6, WDR5, IMMT, MRPL55, CHDH, YBX1,
PDE7A, SWSAP1, FKBP10, ATG4C, CBLB, SPTBN4, SEC22A, PANX1, IQCN, TBC1D32, NRAP, EXOC3, HP1BP3, ENSG00000281938, SLC17A6, GAS1, ATP5MF-PTCD1, EPHA7, TRPM3, NSUN7, ITGA11, STON2, COXFA4L3, OLFML2B, DNMT3B,
MRC1, RNLS, DUSP22, GRM2, AQP9, CAMKV, TMEM196, RTF1, SORCS1, MAGED1, LSM14B, MEGF9, PCDHB13, ENSG00000285982, ING2, ZFP14, NPTXR, DBNL, MAG, FREM2, FADD, IRAK3, DSCC1, TINAGL1, SLC25A18,
ACTR8, MUC16, SYAP1, PPP1R16B, ARL4A, CENPE, SYT4, UGDH, ZXDC, COX15, NOVA1, SQOR, VCAN, BCLAF3, CPSF2, ENSG00000255330, MIA-RAB4B, ACSS1, RBM28, SCAMP1, RTRAF, SEMA3B, SAMHD1, CMKLR2, INSYN1,
VSTM5, PPP1R9A, CRYBG1, ITIH5, PKM, GRK3, ZMIZ2, SYNJ1, ASAP2, GDAP1L1, FBXO17, CPNE3, NPHP3-ACAD11, RBFOX1, COX20, HCRTR2, LDAH, BMAL1, APOB, TERF1, SENP6, GZF1, POLE3, PHYHIP, CCDC80,
ANKS1B, ENTPD5, CTNNA2, MATN2, ZBTB7C, MSH5, THSD7B, FNDC1, HARBI1, GCLM, WASF1, ADGRL4, CDH22, GPR12, ITPR2, CCNK, GLRX2, GREB1, SLC49A4, ZNF831, ZMYM1, HLA-DQB2, SFMBT1, FCMR, SORL1,
ZNF34, BEST1, CCDC149, LRRC73, VSIG4, TNFRSF11A, B4GALT7, SH3GL2, CYTH3, PTK2B, ZNF746, SMIM3, ADRA1A, MTURN, ARID4B, P2RY2, PLCG2, FEZ2, ALDH9A1, MAP3K11, SAXO6, CENPO, VTI1B, GTF3A, EIF4A1,
ITPKB, OTOGL, VASN, F2RL2, SCN3A, SAMM50, ANAPC1, CPQ, PASK, MPST, KCNAB1, SHISA2, PLPP6, ENSG00000271949, GPHRA, TSEN2, GOLPH3L, TOLLIP, BOLA3, TMEM185B, PER2, ZDHHC12, MALT1, RNF24, B4GALNT1,
PRKX, MYO15B, SMPD3, ASH2L, UGT1A3, B3GNT2, CLIP3, TARS1, ZNF154, CLCN4, CAVIN1, BTD, STIL, G6PD, VPS41, PCDHA3, CDC16, PHKB, POLRMT, RPL18A, FBXO33, LMBRD1, TRHDE, ST7L, MICU1,
ENSG00000288710, SDS, RMND1, ARID3C, LOX, XPNPEP3, ZNF528, DNAH9, CIT, IL4R, BMPR2, RPF2, KIF13B, MKRN2, HLA-DQB1, INA, RASGRF1, AKT1, AKR1C4, PTPRE, ECE2, CHGB, EGLN2, EHBP1, TMEM132B,
LANCL3, ALDH18A1, APOO, THAP4, ARHGEF28, C1QB, UNC5C, CAPN5, MCMDC2, ZC3H11B, PTCD3, CEP104, IER5, CD68, SMIM1, ENSG00000286239, MRFAP1L1, SEC62, VHL, ABCA5, MPO, FBH1, TIMM22, C1QTNF3-AMACR, KCNF1,
ATP8A2, ENSG00000249209, SLC25A37, ENSG00000267618, ANKRD24, TARS3, PAK5, RBM41, ZNRD2, BAIAP2L1, GET1-SH3BGR, KIAA0408, STUB1, REPS2, SMOC1, HHATL, FGA, LTBP1, GATA2, MCPH1, MOSMO, WIZ, H2BC13, ANKRD6, TENT5C,
SARNP, SYNPR, PSMA3, SH3PXD2B, PCDHGA3, NFYA, PLPBP, STMN2, DMBT1, DTNA, PSMG3, DDN, MELK, CACNA1E, H1-0, PITPNA, TRIM6, RIOK1, MCRS1, SRCIN1, RPL17-C18orf32, AP5M1, PLXNA4, GLTP, CXCL12,
TOMM22, BIVM-ERCC5, SPNS2, REXO5, LRRC75A, GDPD1, BMF, ATP8B2, ADI1, ADH1B, DCP1B, PRRG3, GABARAPL2, ERMP1, SLC38A11, INPP1, PLA2G4B, ENSG00000288894, PCDHGA7, PPM1L, ERCC4, JAM3, MGAT4A, EYS, ZNF845,
HCN3, SH3BGR, TMEM176B, CD8A, C4A, EPB41, MS4A6A, CORO6, CAMK1G, KCND2, THBS2, ENSG00000266086, SIKE1, PPP2R5B, FAM120C, SPA17, GRM1, ATP5MC1, ITPKA, COMT, SEC16B, HMCN1, PRORP, CTNNBL1, MAPK14,
HELQ, ENSG00000283201, DNAAF5, RSRC2, ZNF45, TMEM91, ZNF575, CSPG5, ACTR3, RCCD1, ZNF879, PLTP, ACAD9, NALF2, FARS2, GRIK3, RGS17, PTPN18, TMLHE, COPS2, PRKD3, URB1, ENSG00000285505, KANK4, GPR65,
SART3, PRIMA1, NEMP2, EXOC1, RAB19, AZI2, STYX, ADSS2, ENSG00000289503, DOCK6, CMTR2, SNAP91, ANKRD27, ENSG00000267168, ENSG00000260729, SERPINE2, TTC39A, RCAN1, SEPSECS, SLC67A2, BIRC2, C1QA, RALGAPA1, ZNF440, IL17RE,
H1-3, ALG10, C2CD2, NUDT16, ENSG00000261732, ZNF337, OLFM4, BMS1, NEXMIF, ZBTB41, ACOT4, EPHA6, ARPIN-AP3S2, ALAS1, RP9, KDR, IFT56, PIGK, LRFN5, LNX1, EPHB1, GAD2, GDPD5, DYNLL1, TRAF3IP2,
L1CAM, INPP5J, VLDLR, ENSG00000289724, SERTAD4, PAX2, THRB, KIF5A, PIGG, ST3GAL5, SLC16A2, MDK, SYTL2, ZNF587, RAB4B-EGLN2, TRIM2, NIPAL2, VASP, FRMPD3, SYNE1, ZNF254, KCNN3, USP53, UBLCP1, MAPK9,
SVIL, ANKRD45, ENSG00000173867, TRAF5, PFKL, RFT1, TUBG2, SLC7A14, TMEM205, PITHD1, ENSG00000214265, DNAH3, CHRM2, MAGEF1, CELA3B, MMRN2, C9orf40, ENSG00000249590, GPD1, ZNF16, PEDS1-UBE2V1, COL6A3, TCAF2, SMIM48, SLC25A4,
ZNF419, SVOP, SCFD1, MIPOL1, NBPF10, BEND6, GNPNAT1, NDUFB1, ZSCAN23, NLRP3, EIF2S3B, KCNMA1, RGS8, NETO1, KIAA2013, B4GALNT3, RPL7L1, GSTA1, TBC1D1, TTC9C, RPS23, FREM3, KIAA0319, ANKMY1, NOS1,
ENSG00000276087, LMO7, VPS35L, ZDHHC13, MAEA, ZNF546, PLXNC1, EGFL7, GTF2H5, OCLN, BTBD10, CADPS2, MCF2, LRRC75B, RUNX2, STAG1, RNF7, GPT2, VPS72, ZDHHC20, PROM2, GRSF1, RANBP3L, ENSG00000256349, VAMP4,
PLA2G6, WDR91, TRIM68, JMJD7, LONRF1, EFS, USP9Y, THY1, TGDS, MITF, RETREG1, B3GNT7, ZHX1, PRKACA, SMIM45, ENSG00000290318, CHURC1-FNTB, TOR4A, ETV1, AP1AR, IFRD2, EVC, TXNDC15, SLC38A9, PRXL2C,
SUV39H1, ATP8B1, FAM76B, CRELD1, B3GAT1, FUT9, MFNG, FTO, ENSG00000288520, STAM, SULF1, BRINP3, CCDC144A, DLG2, MICB, FLOT1, EPS15L1, RABGGTB, GSN, AMER3, TMEM150A, KCNV1, ZBTB16, CYP2C8, NID2,
ENSG00000283228, ENSG00000273088, GPX4, ACBD3, KCTD8, POLR3K, CACNA1F, GOLGA7, TAPT1, CELF5, KATNB1, APOL2, TGFB3, ENSG00000260170, NXPH1, MAGT1, CHRNA5, SIM1, WRNIP1, SLC12A5, ENSG00000289692, RFXANK, MMP2, DCTN5, ESR1,
ZFPL1, H4C9, HACD1, APBB3, RHPN1, CDYL2, MORN4, CD109, BGN, RPS6KL1, TBK1, KIAA0825, YJEFN3, SEC24D, ST6GALNAC2, PSMD1, MAGI1, STX2, BTK, PXMP4, SLC19A3, MTMR1, P2RY13, SLIT3, PKN1,
MIOS, UNC13C, SPRTN, MTMR8, TUG1, ATPAF2, EMP2, PPFIA2, ZNF334, CLEC11A, HCAR1, ST6GALNAC3, NUMB, BOK, DNAJC15, NRN1, UGGT1, DTWD1, NCBP3, KLHL38, OCRL, LRP2, PKD2L1, SREK1IP1, EXTL2,
TRIM16, TPRG1L, ERG28, KCNJ3, DTWD2, CEP43, TIPE3, ENSG00000284820, NECTIN4, NEFM, NEGR1, CXXC1, FGF14, EIF2AK3, LNPK, SNX10, GPRASP1, ASB7, CFAP36, EOGT, ZNF282, ZNF615, PI15, TMED9, IFI27,
CDK18, TBPL1, SLC1A2, CEP76, CFAP184, COL21A1, MRPS23, ATP9B, ZNF236, SAMD12, DCLK1, TGIF2, COG1, ENSG00000258677, CDH4, OLR1, CHGA, RPS10-NUDT3, SIDT1, ATP6V1D, ERP44, AGK, ZNF25, TMEM121B, TCEA3,
PHAX, TIMM23B, DRD1, NPC2, ZBTB8A, C1orf56, SCLY, ZBTB1, SLC6A1, NUB1, ANGPTL2, ENSG00000274944, ENOPH1, SKA2, LRSAM1, HS6ST3, TMEM130, PORCN, GLUD2, CAPN3, MAFK, TMEM178A, RASIP1, TCAF1, ERG,
SMU1, MRPL45, PPP1R13B, PCMT1, PLEKHH2, LRRC14, ENSG00000288699, EPB41L5, IFT70A, KLHDC2, SRL, FANCI, ACOX1, GBP4, TFB1M, KHDRBS2, NDUFS5, ROPN1B, LHFPL6, SRXN1, HLA-A, CENPI, TANC1, TNFRSF13C, AMFR,
ZNF367, KTN1, TAGLN3, NOL4, TIPE1, H2AJ, SSBP3, PGBD4, PHGDH, SLC16A9, PPP1R1B, PCDH20, TGIF2-RAB5IF, NXPE3, PHTF1, CADM2, UTP14A, TDRD5, CARMIL3, GNPAT, CDC42EP4, C22orf39, KIAA1549L, HSPD1, ENSG00000258790,
PIGP, VWF, CCIN, AADAT, SH3KBP1, EEIG2, ANO3, TF, ZKSCAN2, COX11, TSNAX, SULT1C4, ASB8, DUS4L-BCAP29, POLR2C, MAGIX, WSB2, DENND6B, KCNJ12, ZNF669, B3GLCT, OTUD3, DYRK4, MARCHF8, LRRC49,
APLNR, PLIN2, AK5, GRID2, BTBD9, DTX3L, ENSG00000283809, ZNF606, TUFM, DLX2, DRP2, YEATS4, ARB2A, ALDOC, NDNF, TUSC1, TMT1A, LARS2, GSPT2, GOLGA5, ELP1, YIPF1, OPRL1, PSD, SNTG1,
ZNF441, ST8SIA3, CNTN3, MPP7, EFNA1, P2RX7, NELL1, F8, UBE2L6, AKAP9, DYNLT2B, SMARCAL1, METTL23, CGNL1, CENPC, LPXN, ESCO1, ZNF793, PMP2, ZNF574, PON1, TAS2R50, KCNIP4, NCAN, DIABLO,
DNM1, STXBP1, WDR17, DET1, FSTL5, TBC1D15, RRP12, C6orf163, UACA, PIM3, DENND3, ENSG00000289695, ENSG00000282034, ENDOG, HSPB6, GABRA4, SLC5A3, WDR53, YPEL3, CDKL5, TM2D1, CYP39A1, GNG12, ARL15, GRM4,
FBXO15, CP, PDE10A, SLC4A10, CSE1L, TAF4B, ABAT, TYW3, EMC6, FRMD3, BLVRA, ENSG00000285777, GFM2, GLRX3, PCDHGB3, CC2D1B, UBOX5, RAB9A, C16orf89, IFIT2, PALM, ARHGDIG, SCGB2B2, ALPK1, GUSB,
AHI1, MICU3, GPN3, ENSG00000254706, CCDC148, AMACR, RXRA, DSCAML1, IFNAR2, KIF27, PECAM1, TMEM80, EPHB6, ECHS1, FAM135B, TPST2, MMGT1, HIF3A, BRINP2, PCDHAC1, PRICKLE2, RAB25, AGPAT4, FARP2, SLC30A3,
CCNY, RIPK4, ASPHD2, NEU1, NCKAP1L, HLA-DRB1, ENPP5, ACAD8, GOLGA8A, ACADSB, SLC20A2, CMBL, IKBKB, RFXAP, ZDHHC8, ATRX, HERC3, DRC4, CLIP1, TRAP1, BHLHE22, EIF3M, CHUK, TMC5, SPTSSA,
CNN2, TM4SF1, APBA1, PBX1, SH3BGRL3, RIMS1, SLC30A5, OLFM3, GGA2, PCSK1, IL34, ALDH1L2, TMEM47, UBE2E2, SLC9A9, ENTPD3, PARVA, CENPP, C3orf70, AP3B1, ENSG00000283977, DGCR6, MOSPD1, MAST3, TMEM237,
DACH1, IMPACT, CLN5, KLF7, CDON, SLC7A11, ALDH8A1, UCK1, RGL1, ARHGAP20, ZFYVE1, CCDC18, CDK5R2, BTF3L4, RUMY2, RPUSD2, ENSG00000285779, ASTN1, A1BG, DARS1, SLC25A43, PALS1, PEMT, LANCL2, CDC25C,
LY75, GANC, DGKB, GLG1, CITED2, SCN3B, SNRNP27, KCNH7, MIEN1, SNX21, ZNF10, DCX, RBM6, CXCL3, RASGRF2, PMF1, TRPM6, TCF12, SOS2, ENSG00000288637, P3R3URF-PIK3R3, SCG3, SGK1, ANGEL2, COL25A1,
SLC35D2-HSD17B3, GOLGA8S, ENSG00000257341, SFMBT2, GBP6, DLG3, ACACB, ZSCAN29, CNOT4, CNNM2, ANKRD42, CLIP2, ZNF436, MTFP1, KLHL6, BCKDHA, ULK2, FBXO44, WRN, NR0B1, TGFB2, CEP135, H2BC12L, NFATC2IP, LARP1B,
HHAT, FBXO2, OR1L8, HS6ST2, NOCT, TRIM22, CNN1, CCDC102B, CADM3, ACTR1B, ENSG00000269307, LAMP5, CCN2, PIGB, MGP, PCDHB8, LDB3, RSPO2, H2AC25, TLNRD1, EFCAB12, GRIP2, GRIA3, PCDHGA9, ATF6,
ZNF365, TSPAN9, ENSG00000262660, CARTPT, MYNN, LZTFL1, KIF3C, BORCS7-ASMT, MED7, CNTN2, NFASC, ALDH3B2, ZC2HC1A, PCDHGA2, UTP20, MYCN, CCDC81, DBR1, ABCD3, PMPCB, STK32B, ID4, INSRR, ID3, PLEKHG1,
NEK10, ZNF558, RASL11B, TBC1D17, SENP3-EIF4A1, MFSD6L, C10orf71, ENSG00000266953, ARHGAP11A-SCG5, HABP4, MAP2K3, UTP23, DRG2, SLC31A1, NSUN5, ZFP28, ADGRA3, IL18, MRM2, PLAA, ZNF671, LGALSL, PANK4, XIRP1, GDA
